microRNA set: catagen (GO:0042637)
Species: Mus musculus
Database: miEAA, GO Annotations indirect mature

microRNAs (8):
- mmu-miR-181a-5p
- mmu-miR-26a-5p
- mmu-miR-329-3p
- mmu-miR-362-3p
- mmu-miR-466i-3p
- mmu-miR-615-5p
- mmu-miR-684
- mmu-miR-712-5p
